Regulator: Hmga2 (high mobility group AT-hook 2)
Species: Mus musculus
Database: RegNetwork

Targets (9):
Ccna2, Cdh1, Cdkn2a, Chaf1a, Nek2, Rb1, Smad4, Snai1, Taf3
